Organism: Homo sapiens
Source: miEAA, miRTarBase mature

microRNAs (1):
hsa-miR-92a-3p

microRNA set: HAUS1
